# MFSD4A

Organism: Homo sapiens
Source: miEAA, miRTarBase mature

microRNAs (33):
- hsa-miR-4722-5p
- hsa-miR-1273h-5p
- hsa-miR-6884-5p
- hsa-miR-30c-1-3p
- hsa-miR-4478
- hsa-miR-665
- hsa-miR-3689c
- hsa-miR-30b-3p
- hsa-miR-3689b-3p
- hsa-miR-6799-5p
- hsa-miR-6883-5p
- hsa-miR-887-5p
- hsa-miR-485-5p
- hsa-miR-1827
- hsa-miR-940
- hsa-miR-6780a-5p
- hsa-miR-3192-5p
- hsa-miR-4738-3p
- hsa-miR-149-3p
- hsa-miR-7160-5p
- hsa-miR-510-3p
- hsa-miR-6893-5p
- hsa-miR-30c-2-3p
- hsa-miR-4728-5p
- hsa-miR-3929
- hsa-miR-4649-3p
- hsa-miR-7106-5p
- hsa-miR-6808-5p
- hsa-miR-6779-5p
- hsa-miR-4768-3p
- hsa-miR-6785-5p
- hsa-miR-6788-5p
- hsa-miR-3689a-3p
